FOSB (Homo sapiens): relations recorded in curated interaction databases

FOSB interacts with AGXT (IntAct/BioGRID) [PMID 32296183]; APEX1 (BioGRID) [PMID 28986522]; AR (BIND) [PMID 16137620]; ATF2 (BIND/IntAct/BioGRID) [PMID 12805554, 15546613, 32296183, 33961781]; ATF4 (BIND) [PMID 12805554]; ATF7 (BIND/BioGRID) [PMID 12805554, 33961781]; AUH (BioGRID) [PMID 33961781]; BAG3 (BioGRID) [PMID 23824909]; BLVRA (BIND) [PMID 16137620]; CARM1 (BIND) [PMID 16137620]; CDC6 (BIND) [PMID 16109380]; CENPO (IntAct/BioGRID) [PMID 32296183]; CLDN11 (BIND) [PMID 15924147]; COP1 (BioGRID) [PMID 33961781]; CREB5 (BIND/IntAct/BioGRID) [PMID 12805554, 32296183, 33961781]; CREBBP (BIND/BioGRID) [PMID 15025563, 15829968]; CTNNB1 (BIND) [PMID 15829968]; CYTH4 (IntAct/BioGRID) [PMID 32296183]; DDIT3 (BIND) [PMID 12805554]; DNMT3L (BioGRID) [PMID 24952347]; E2F4 (BIND) [PMID 11799067, 15525513, 15782160]; ENKD1 (IntAct/BioGRID) [PMID 32296183]; EP300 (BIND/BioGRID) [PMID 16137620, 21937452]; FAM222B (IntAct/BioGRID) [PMID 32296183]; FAM90A1 (IntAct/BioGRID) [PMID 32296183].
FOSB interacts with FOS (IntAct/DIP/BioGRID) [PMID 22308434, 25609649]; FOSL1 (BIND) [PMID 12805554]; FOSL2 (DIP) [PMID 22308434]; FOXP3 (IntAct/BioGRID) [PMID 32296183]; GLIS2 (IntAct/BioGRID) [PMID 32296183]; HMGA1 (BIND) [PMID 15924147]; JUN (BIND/IntAct/DIP/BioGRID) [PMID 12805554, 15546613, 22308434, 25609649, 29020630, 33961781 and 1 more]; JUNB (BIND/IntAct/DIP/BioGRID/HPRD) [PMID 12371906, 12805554, 18048365, 22308434, 28514442, 32296183 and 2 more]; JUND (BIND/BioGRID/HPRD) [PMID 10220381, 10942775, 12805554, 33961781]; KAT5 (BIND) [PMID 15829968]; MAFB (BIND) [PMID 12805554]; MBD3 (BIND) [PMID 14633992]; MCM5 (BIND) [PMID 16109380]; MECOM (IntAct/DIP) [PMID 22308434]; MECP2 (BIND) [PMID 14633992]; MED1 (BIND) [PMID 16137620]; MIDN (BioGRID) [PMID 33961781]; NCK2 (IntAct/BioGRID) [PMID 32296183]; NCOA1 (BIND) [PMID 16137620]; NCOA2 (BIND) [PMID 16137620]; NCOA3 (BIND) [PMID 16137620]; NEDD9 (IntAct/BioGRID) [PMID 32296183]; NFE2L2 (IntAct/BioGRID) [PMID 32911434]; ORC1 (BIND) [PMID 16109380]; ORC2 (BIND) [PMID 15910003, 16109380].
FOSB interacts with ORC4 (BIND) [PMID 16109380]; PCGF6 (BioGRID) [PMID 33961781]; PHC2 (BioGRID) [PMID 32296183]; PHF1 (IntAct/BioGRID) [PMID 32296183]; POGZ (IntAct/BioGRID) [PMID 32296183]; POLR2A (BIND) [PMID 15899964]; POU6F2 (IntAct/BioGRID) [PMID 32296183]; RBL2 (BIND) [PMID 15525513]; RIGI (BioGRID) [PMID 32513696]; ROR2 (IntAct/BioGRID) [PMID 32296183]; RUVBL1 (BIND) [PMID 15829968]; SERPINB13 (BIND) [PMID 15829968]; SMAD3 (HPRD) [PMID 10220381, 10942775]; SMAD4 (HPRD) [PMID 10220381, 10942775]; SP1 (BIND) [PMID 15838506]; SRA1 (BioGRID) [PMID 20398657]; STK40 (BioGRID) [PMID 33961781]; TAF1 (BIND) [PMID 15899964, 15988478]; TBP (BIND) [PMID 16137620]; TENT5B (IntAct/BioGRID) [PMID 32296183]; TLE5 (IntAct/BioGRID) [PMID 32296183]; TLX3 (IntAct/BioGRID) [PMID 32296183]; TP53 (BIND) [PMID 16009130]; TP73 (BIND) [PMID 15893728]; TRIB1 (BioGRID) [PMID 33961781].
FOSB interacts with TSR3 (BioGRID) [PMID 33961781]; VEZF1 (IntAct/BioGRID) [PMID 32296183]; XRCC5 (BIND) [PMID 15910003]; YTHDC1 (BioGRID) [PMID 34048709]; YY1 (DIP) [PMID 22308434]; ZC3H10 (IntAct/BioGRID) [PMID 32296183].
FOSB is in a complex with JUND (CORUM) [PMID 10942775]; SMAD3 (CORUM) [PMID 10942775]; SMAD4 (CORUM) [PMID 10942775].